Gene list: Dermatomyositis
Species: Homo sapiens
Database: Harmonizome dataset DISEASES Experimental Gene-Disease Association Evidence Scores 2025
Description: A myositis and is_a dermatitis that results_in inflammation located_in muscle and located_in skin. The disease may result from either a viral infection or an autoimmune reaction.. A subacute or chronic inflammatory disease of muscle and skin, marked by proximal muscle weakness and a characteristic skin rash. The illness occurs with approximately equal frequency in children and adults. The skin lesions usually take the form of a purplish rash (or less often an exfoliative dermatitis) involving the nose, cheeks, forehead, upper trunk, and arms. The disease is associated with a complement mediated intramuscular microangiopathy, leading to loss of capillaries, muscle ischemia, muscle-fiber necrosis, and perifascicular atrophy. The childhood form of this disease tends to evolve into a systemic vasculitis. Dermatomyositis may occur in association with malignant neoplasms. (From Adams et al., Principles of Neurology, 6th ed, pp1405-6) (Experimental Factor Ontology, EFO_0000398)
Set type: disease
Association: gene-disease associations by integrating evidence from experimental studies
Measurement: genetic association by data aggregation from genome-wide association and other genetic association studies

Genes (11):
- TSBP1 (testis expressed basic protein 1)
- HLA-DRA (major histocompatibility complex, class II, DR alpha)
- BTNL2 (butyrophilin like 2)
- HLA-DRB5 (major histocompatibility complex, class II, DR beta 5)
- HLA-DPB1 (major histocompatibility complex, class II, DP beta 1)
- HLA-DPA1 (major histocompatibility complex, class II, DP alpha 1)
- HLA-DOA (major histocompatibility complex, class II, DO alpha)
- COL11A2 (collagen type XI alpha 2 chain)
- BRD2 (bromodomain containing 2)
- LRRC18 (leucine rich repeat containing 18)
- WDFY4 (WDFY family member 4)
